microRNA set: Plasma Cells
Species: Homo sapiens
Database: miEAA, miRWalk Organs mature

microRNAs (10):
- hsa-miR-106b-5p
- hsa-miR-125b-5p
- hsa-miR-181a-5p
- hsa-miR-181b-5p
- hsa-miR-19a-3p
- hsa-miR-19b-3p
- hsa-miR-25-3p
- hsa-miR-32-5p
- hsa-miR-92a-3p
- hsa-miR-93-5p
